Organism: Gallus gallus
Source: miEAA, KEGG mature

microRNAs (1):
gga-miR-130a-3p

microRNA set: VEGF signaling pathway
